response to symbiotic bacterium
Sus scrofa, Gene Ontology annotations

Any process that results in a change in state or activity of a cell or an organism (in terms of movement, secretion, enzyme production, gene expression, etc.) as a result of a stimulus from a symbiotic bacterium, a bacterium living in close physical association with another organism.

Identifier: GO:0009609
Synonyms: response to symbiotic bacteria
Parent terms: is a response to symbiont; is a response to bacterium
Aspect: biological process
Evidence codes: IEA electronic annotation

Genes annotated directly (2):
- C4BPB (complement component 4 binding protein beta): involved in, IEA
- SLC22A5 (solute carrier family 22 member 5): involved in, IEA
